PLXND1
Homo sapiens, Enrichr library Enrichr Submissions TF-Gene Coocurrence

Set type: genes that most often occur with a transcription factor in gene lists submitted by users
Resource: http://amp.pharm.mssm.edu/Enrichr

Genes (299):
ABCA1 ACTA2 ACTN1 ADAM12 ADAM19 ADAMTS1 ADGRA2 ADGRE5 ADM AEBP1 AGRN AHNAK AKAP12 ALCAM ANTXR2 ANXA1 ANXA2 APOE ARL4C ARRB1 ATF3 ATP2B4 AURKB AXL BGN
BHLHE40 BTG2 C3 CACNA1A CAMK2N1 CAPG CAV1 CAVIN1 CCDC80 CCL2 CCN1 CCN2 CCND1 CCND2 CD34 CD44 CD74 CD9 CD93 CDH5 CDKN1A CELSR1 CHST15 CKB CLU
CNN2 COL18A1 COL1A1 COL1A2 COL3A1 COL4A1 COL4A2 COL5A1 COL5A2 COL6A1 COL6A2 COL6A3 COTL1 CRIP2 CSF1 CSF1R CSRP1 CTDSP2 CTSB CXCL10 CXCL12 CXCR4 CYP1B1 DAB2 DDIT4
DDR2 DHRS3 DLC1 DNPEP DPYSL2 DPYSL3 DUSP1 DUSP4 DUSP6 DYSF ECE1 EFNB2 EGR1 EGR2 EHD2 ELK3 EMP1 ENC1 ENG ENPP2 EPAS1 EPHX1 ETS1 ETS2 F2R
F3 FADS1 FAM43A FANCA FBN1 FGFR1 FLNA FLNB FLT1 FN1 FOS FOSL2 FSCN1 FSTL1 FXYD5 GADD45B GAS7 GASK1B GBP2 GJA1 GLUL GNAI2 GSN HEG1 HHAT
HMOX1 HOOK1 HOOK2 HSPB1 HSPG2 HTRA1 ICAM1 ID1 ID2 ID3 IER3 IFITM3 IGF1 IGFBP3 IGFBP4 IGFBP5 IGFBP7 INF2 IQGAP2 ITGA5 ITGA6 ITGB5 ITM2C ITPR1 JAG1
JUN JUNB KCTD12 KDR KLF4 KLF6 LAMA4 LAMB1 LAMC1 LAPTM5 LGALS1 LGALS3 LGALS3BP LMNA LOXL2 LPAR1 LPL LRIG1 LRP1 LTBP4 LY6E MAF MAFB MARCKSL1 MCAM
MEF2C MFGE8 MGLL MICAL2 MLF2 MMP14 MMP2 MRC2 MRTFA MSN MYH9 MYL9 MYLK MYO10 MYOF NAV1 NAV2 NCOA3 NCOR2 NDRG1 NES NFIC NFIX NIBAN2 NID1
NID2 NOTCH1 NOTCH3 NPPC NR4A1 NRP1 NRP2 PCDHB16 PCOLCE PDE2A PDGFB PDGFRB PDPK1 PHLDA1 PIEZO1 PKN1 PLAU PLEC PLK2 PLPP3 PLTP PLXNA1 PLXNA2 PMEPA1 PMP22
POSTN PREX1 PRG2 PRKCSH PRNP PRSS23 PTP4A3 PTPRF PTPRM PXDN RAB31 RFTN1 RGL1 RGS2 RHOB RUNX1 S100A10 S100A4 S100A6 S1PR1 SEMA7A SERPINB8 SERPINE1 SERPINE2 SERPINF1
SERPINH1 SGK1 SH3PXD2A SIRPA SLC6A6 SLC7A5 SMAD3 SMAD7 SMIM29 SOCS3 SORL1 SOX4 SPARC SPP1 ST3GAL1 STAB1 SULF2 SYNPO TAGLN TAGLN2 TGFB1 TGFBI TGFBR2 TGFBR3 TGM2
THBD THBS1 TIMP1 TIMP2 TIMP3 TINAGL1 TNC TNFAIP2 TNFRSF1B TNS1 TNS3 TPM1 TRAF3 TTYH3 TUBB6 TXNIP VCAN VEGFA VIM VWF ZEB2 ZFHX3 ZFP36L1 ZMIZ1
